Organism: Rattus norvegicus
Source: miEAA, GO Annotations indirect mature

microRNAs (8):
- rno-miR-429
- rno-miR-192-5p
- rno-miR-200c-3p
- rno-miR-9a-5p
- rno-miR-215
- rno-miR-141-3p
- rno-miR-200b-3p
- rno-miR-200a-3p

microRNA set: fibroblast activation (GO:0072537)
